Organism: Homo sapiens
Source: ChEA3 tissue library, adipose
Content: genes co-expressed with the factor in samples of this tissue

Co-expressed genes (300):
MOCS3, FHAD1, SLC25A51, ZNF124, ZNF543, NMNAT1, ANKRD19P, SFXN5, KPNA6, HEATR3, FLVCR2, ZNF544, POLR1E, ELOA, DNAI4, CLPB, H2BP1, DUS2, MLIP, DFFA, BEST1, AP5S1, RANBP17, ZNF586, PNPO,
DUSP19, DESI1, ZBTB3, TRUB2, TTC5, FAM86C1P, AP3B2, SENP8, MTFMT, DNAH14, CPT2, SLC25A52, ZNF3, MANEAL, WDR77, ZNF79, BANP, MDM2, BRI3BP, ADGRV1, FBXO22, RP1, TANGO6, UQCRHL, TBCCD1,
INGX, ZSCAN22, CENPN, ADSL, TET1, FEM1A, KLHL18, IPO5P1, ERCC8, PRRT3, ZNF573, KIAA1958, IRGQ, NUDT19, ZNF772, CENPBD2P, GUSBP2, SLC25A1P5, ZNF876P, CHFR, SLC50A1, FAM216A, MAPKBP1, CTC-260F20.3, EML6,
ZKSCAN7, FAM86DP, XPNPEP3, RP11-177B4.1, HSPA8P8, ATP5F1AP2, DCTN5, H2BP2, FAM151A, MGAT2, RPS10-NUDT3, PKD2L1, LRRC37A15P, ZNF485, SACK1A, ALG10, CTD-3138B18.4, WDR12, RP11-1415C14.4, ZNF490, TTI2, CWF19L1, PRIM2, XYLB, NF2,
C5orf63, RP11-234B24.6, TONSL, APOC1P1, TOMM40, ZNF805, EEF1GP1, SPRYD4, CFAP20, PMM2, NOX5, HEATR4, SRGAP3, RP11-1277A3.2, OVCA2, SGO1, XPNPEP1, MTO1, RP11-264F23.1, RP5-1065J22.4, AKR1E2, ZNF583, AL513412.1, H2BC12L, RRP8,
RPS11P6, ACY1, ADPRHL1, EAF1, LETM1, DLGAP2, ZNF629, GLYCTK, PGAM5, TP53RK, RP11-515E23.1, DLEU1, HSD17B7, AMMECR1L, EIF4A1P4, LONP2, C16orf95, FOCAD, MMAB, RP11-500M8.7, UQCRFS1P1, PLA2G10, MTERF1, LARS2, NDUFV3,
H2BC4, HSD3B1, RP11-231P20.6, RCL1, FDXR, KCNK7, YARS2, ESRRA, OPA3, SLC28A2, RPL7L1, WDR3, DNAAF19, HSPA4L, LINC01347, IQANK1, USP6NL, ALDH3B2, SORD2P, SLC2A6, MPI, AL109923.1, CENPL, ZNF831, DIS3L2,
HACD1, RPL13AP3, RP11-613M10.8, MCRIP2, CAPN5, PHKG2, NRSN1, RP11-611O2.3, ZNF283, RP11-570L14.1, CLTCL1, TRABD2A, ZNF669, ZNF625, ZFR2, HOMEZ, ZNF774, CCDC134, EBP, NAIF1, RXRG, MED8, PPEF2, NUGGC, UGT1A4,
DTNB, RRP1, UNC13B, NARS2, AL021546.6, CSNK1G1, APELA, CEP76, TMX2P1, FRMD8, NCR3LG1, KCNC2, ACSF2, RP11-333E13.4, BCAR3, UBE3D, FOXD2, DDX19A, MBLAC1, CDKN1A, GPR37L1, MLYCD, MTRNR2L8, AARS2, ZNF773,
ZNF321P, FSIP1, CH17-478G19.2, NOP14, SATB2, PHB1, BEND3P1, PELO, RP11-27I1.4, FRRS1L, RPS10P2, GOLGA2P11, STARD7, SYNJ2BP-COX16, ZNF790, IL21R, RP11-586D19.1, RP11-176H8.1, RIMS4, SLC39A9, TIMM23B, ABCC11, ZNF778, HMBOX1, MED18,
FARP2, LMTK2, PRORP, LAMB4, MRPL30, SIL1, ORAI3, TTI1, RP11-278L15.6, HDX, H2BC12, RP11-15B24.5, SHQ1, VTI1A, TXNRD2, LRRC8B, RP11-308D16.2, MPDU1, HAUS2, FCRLB, CDKL4, ULK4, FKBP4, FBXL13, EARS2,
RP11-1012A1.4, WARS2, RSPH9, TSPAN10, FRRS1, ARMC5, RNF215, CCDC32, TAS1R3, HOXB6, RP11-557J10.3, RIOX1, AMBRA1, NFATC3, MIPEP, STON1-GTF2A1L, PRELID2, DDX49, RP4-765C7.2, AFG3L2, NR1H3, RAP1GDS1, RP11-889L3.4, CCNF, EFCAB12

Transcription factor: ZSCAN5A (zinc finger and SCAN domain containing 5A)
